Organism: Homo sapiens
Source: miEAA, miRPathDB Reactome mature

microRNAs (8):
- hsa-miR-1825
- hsa-miR-429
- hsa-miR-199a-5p
- hsa-miR-140-5p
- hsa-miR-34b-3p
- hsa-miR-34a-5p
- hsa-miR-34c-5p
- hsa-miR-145-5p

microRNA set: POU5F1 (OCT4) SOX2 NANOG repress genes related to differentiation
